Organism: Homo sapiens
Source: ChEA3 tissue library, innate immunity
Content: genes co-expressed with the factor in samples of this tissue

Co-expressed genes (300):
PPP4R3B LTN1 PAPOLA SOS2 DPP8 STRN SP3 ROCK1 USP34 ARFGEF1 CCDC88A PBRM1 UHMK1 HOOK3 RANBP2 LMBRD2 SMARCAD1 UBR3 TASOR PPP1R12A ANKRD17 AQR TRAPPC8 EEA1 CLTC
KIF5B QSER1 TRIP11 LATS1 ASXL2 REEP3 USF3 NCOA2 HECTD1 ZFP91 ATE1 RAPGEF6 MLLT10 BAG5 BDP1 CARNMT1 SOCS4 CPSF2 ZNF148 HELZ USP9X PANK3 SNX13 PAK2 ERCC6L2
DNAJB14 CHM ADAM10 STT3B PRKAR1A TRUB1 MAN1A2 APPL1 FAR1 HIPK1 ARFGEF2 MFAP3 MED23 RALGAPB TOPBP1 ATP7A LCORL RAB3GAP2 PIKFYVE NIN C2CD5 BIRC6 UGGT1 ZNF24 BIVM-ERCC5
PPIP5K2 EIF4G2 PRP4K PDS5A ZHX1 CCSAP SCAF11 IREB2 MTREX TAOK1 EDEM3 CHD9 SLC25A46 SF3B1 RAB11FIP2 OSBPL8 GALNT1 NHLRC2 PIK3C2A UBXN7 USP32 ACAP2 SKIC3 DICER1 DNAJC13
WNK1 NIPBL PRPF40A MTDH TMX3 SEL1L MANEA NUFIP2 WAPL VPS13C SLK TBL1XR1 VPS54 SCAF8 CAPN7 STAM2 ATM PRRC1 ITPRID2 SPTLC1 RGPD8 TRIP12 RIF1 ATG2B RALGAPA1
DCAF17 MYSM1 CASP8AP2 ZNF106 SOCS5 ZSCAN29 NARS1 TMEM170B DLG1 CBL CRYBG3 CUL5 MTR HEATR5A CNOT6 FRYL WDR44 VPS50 STAG1 RBM27 ZNF644 UBR5 SMC5 ACTR2 PIK3CA
ZBTB44 UBE4B FAM91A1 IPO8 PRR14L ZZZ3 DDX3X PARG API5 SLMAP ZNF12 SON SLF2 CMPK1 TNKS2 IPO7 TRAPPC11 ESCO1 SETD2 CNOT1 BRWD3 UBQLN1 ZC3H11A HERC1 KMT2C
XPO1 PRDM10 THUMPD1 SRBD1 AP1G1 BPNT2 REST GCC2 SENP6 ZMYM4 TMED8 ROCK2 ZBTB33 EPC2 TRMT13 IMPACT TMEM245 USO1 AP4E1 LARP4 ZNF252P FAN1 IQGAP1 AGGF1 TAF1
LRRC58 FRS2 ZYG11B RLIM GFM1 ABCD3 SMG1 RNF169 CNOT6L PPP1CC MON2 COPB2 TMOD3 GAPVD1 CEP350 ZBTB11 TMF1 MAP3K2 NR2C2 APC NSD1 TRPM7 BCLAF1 PHF20L1 MBTD1
ZFR BLTP1 NEK4 WDFY3 UTRN DOCK11 FAM20B CCDC47 CFAP97 SPCS3 LPGAT1 AKAP11 TRMT10A SEC23A HS2ST1 BTBD1 RANBP6 MAN2A1 PURA ATP11B KIAA1143 TNPO1 ZNF623 PEX1 RPE
PUM2 ASCC3 CPEB4 TOGARAM1 SYNJ1 PHIP PTPN4 PPP6R3 NDUFS1 EFR3A LNPEP GRPEL2 DDI2 DCP2 IBTK STAG2 ZNF507 SACM1L ZNF518A MED1 UBA2 WASHC4 LRPPRC ARL5A FBXL3
AGO4 DYRK2 USP37 SECISBP2L EIF4B EXOC5 PCNP AHNAK MYCBP2 TET3 SPOPL CSDE1 TULP4 UBR2 AGPS WDR7 U2SURP ATL2 SP1 TRIM33 ZBTB41 SLC38A2 POLR2B ADNP ERGIC2

Transcription factor: GABPA (GA binding protein transcription factor subunit alpha)
